hsa-miR-4776-5p
Homo sapiens, Harmonizome dataset TargetScan Predicted Nonconserved microRNA Targets

Link: http://www.targetscan.org/cgi-bin/targetscan/vert_70/targetscan.cgi?mirg=hsa-miR-4776-5p
Set type: microRNA
Association: target gene-microRNA associations predicted using nonconserved miRNA seed sequences
Measurement: association by computational motif search

Genes (172):
RNF175, C10orf90, MAML2, FSTL5, CRB1, LYAR, KRT8, KRT19, ZCCHC4, CRIP3, CILK1, PRMT2, IDNK, ABCD2, NT5C2, DSTN, CBR1, HAS3, PADI2, CRYGS, RGS2, PFKFB2, RBM14-RBM4, MCHR2, MAP4,
H2BC18, HEMGN, PPP1R12B, RBM4, SLC12A3, PAK1, CCSAP, CORO7, DIMT1, RFC5, GPBP1, TMPRSS5, PDCD2, TFCP2L1, RIPK1, TRPA1, EXOC6, PADI3, ADGRF2P, PLS1, LGR4, CLEC18C, CLEC18A, CLEC18B, IL1A,
RNF182, QPCTL, NME3, PTH2R, PDGFRB, CYB5R1, NEUROD2, VIRMA, ARL6IP5, SMURF1, FHDC1, SENP1, ARL4A, AXL, TBC1D10A, ZP4, CNKSR3, TSPAN7, TLCD3A, AOPEP, PARVB, GASK1B, CD5, NPAP1, CMTR1,
POFUT4, DGAT2L6, HDAC9, TCOF1, MOBP, DFFA, USP15, CNTLN, C8orf33, DIRAS2, IRS2, FNDC5, PLXNA4, KNG1, CASKIN1, STRN, RNF180, SHISA6, AK2, TNFRSF9, LTB4R, GNG12, PERP, ZYG11B, ALPK3,
MRPL17, NXT2, LYSMD3, PLA2G4D, ZSCAN32, CYREN, CTPS2, KCNC1, KAZN, SOHLH1, SELENOF, MARCHF9, ZNF706, FBXO28, SOCS6, GCFC2, RBM19, PYCR3, CIDEA, SPATS2L, ACTR1A, PTGER3, AKR1C4, ZBTB37, PSMA8,
ZNF740, VPS36, AWAT2, CNTN5, NXPH1, SMIM15, NSA2, ART3, TMEM185B, ANGEL1, LSM5, GLRX3, TUBB1, RSPO3, DPP9-AS1, ADRB1, MPZL2, TANGO2, TBC1D23, JHY, CNIH1, DTL, ME2, ZSCAN31, CYP4F3,
ATXN7L3B, CA12, CASP10, NUP160, THRB, PSG1, EPB41L3, NID1, CD44, ITGAV, LMNTD1, MAP2K6, FOXI1, TEX15, MIS12, AFG2A, BRWD1, SYNPO2, PAFAH1B2, ARHGAP19, BRF1, ZEB2
